Organism: Homo sapiens
Source: Gene Ontology annotations
Aspect: molecular function
Evidence codes: IEA electronic annotation

Genes annotated directly (3):
- NUBP2 (NUBP iron-sulfur cluster assembly factor 2, cytosolic): enables, IEA
- NUBPL (NUBP iron-sulfur cluster assembly factor, mitochondrial): enables, IEA
- NUBP1 (NUBP iron-sulfur cluster assembly factor 1, cytosolic): enables, IEA

GO term: ATP-dependent FeS chaperone activity
Binding to and delivering metal ions to a target protein, driven by ATP hydrolysis.
Identifier: GO:0140663
Synonyms: ATP-dependent FeS carrier activity
Parent terms: is a metallochaperone activity; is a ATP-dependent activity
